Urticaria
Homo sapiens, Human Phenotype Ontology gene annotations

Raised, well-circumscribed areas of erythema and edema involving the dermis and epidermis. Urticaria is intensely pruritic, and blanches completely with pressure.

Identifier: HP:0001025
Synonyms: Hives
Parent terms: is a Vascular skin abnormality
Child terms with annotated genes: Darier's sign (1); Physical urticaria (16)

Genes with this phenotype in their diseases (41):
- ADGRE2 (adhesion G protein-coupled receptor E2): autosomal dominant vibratory urticaria (OMIM:125630, 9/9)
- ALPK1 (alpha kinase 1): retinal dystrophy, optic nerve edema, splenomegaly, anhidrosis, and migraine headache syndrome (OMIM:614979, 1/15)
- ANTXR2 (ANTXR cell adhesion molecule 2): Infantile systemic hyalinosis (ORPHA:2176, very frequent)
- ASXL1 (ASXL transcriptional regulator 1): Aggressive systemic mastocytosis (ORPHA:98850, occasional); Systemic mastocytosis with associated hematologic neoplasm (ORPHA:98849, occasional)
- CASP10 (caspase 10): Autoimmune lymphoproliferative syndrome (ORPHA:3261, occasional); autoimmune lymphoproliferative syndrome type 2A (OMIM:603909)
- CBL (Cbl proto-oncogene): Aggressive systemic mastocytosis (ORPHA:98850, occasional)
- CBLB (Cbl proto-oncogene B): autoimmune disease, multisystem, infantile-onset, 3 (OMIM:620430, 1/3)
- CBS (cystathionine beta-synthase): Homocystinuria due to cystathionine beta-synthase deficiency (ORPHA:394, occasional)
- CPN1 (carboxypeptidase N subunit 1): carboxypeptidase N deficiency (OMIM:212070)
- ELOVL4 (ELOVL fatty acid elongase 4): Spinocerebellar ataxia type 34 (ORPHA:1955, very frequent)
- ERCC2 (ERCC excision repair 2, TFIIH core complex helicase subunit): Xeroderma pigmentosum-Cockayne syndrome complex (ORPHA:220295, very frequent)
- ERCC3 (ERCC excision repair 3, TFIIH core complex helicase subunit): Xeroderma pigmentosum-Cockayne syndrome complex (ORPHA:220295, very frequent)
- ERCC4 (ERCC excision repair 4, endonuclease catalytic subunit): Xeroderma pigmentosum-Cockayne syndrome complex (ORPHA:220295, very frequent)
- ERCC5 (ERCC excision repair 5, endonuclease): Xeroderma pigmentosum-Cockayne syndrome complex (ORPHA:220295, very frequent)
- FAS (Fas cell surface death receptor): Autoimmune lymphoproliferative syndrome (ORPHA:3261, occasional); autoimmune lymphoproliferative syndrome type 1 (OMIM:601859)
- FASLG (Fas ligand): Autoimmune lymphoproliferative syndrome (ORPHA:3261, occasional); autoimmune lymphoproliferative syndrome type 1 (OMIM:601859)
- FOXP3 (forkhead box P3): Immune dysregulation-polyendocrinopathy-enteropathy-X-linked syndrome (ORPHA:37042, occasional)
- GNB2 (G protein subunit beta 2): neurodevelopmental disorder with hypotonia and dysmorphic facies (OMIM:619503, 1/12)
- HLA-DQB1 (major histocompatibility complex, class II, DQ beta 1): Bullous pemphigoid (ORPHA:703, very frequent)
- HLA-DRB1 (major histocompatibility complex, class II, DR beta 1): Bullous pemphigoid (ORPHA:703, very frequent)
- IFIH1 (interferon induced with helicase C domain 1): Aicardi-Goutieres syndrome 7 (OMIM:615846, 1/5)
- KIT (KIT proto-oncogene, receptor tyrosine kinase): Bullous diffuse cutaneous mastocytosis (ORPHA:280785, very frequent); cutaneous mastocytosis (OMIM:154800); Systemic mastocytosis with associated hematologic neoplasm (ORPHA:98849, occasional); 1 more
- LYN (LYN proto-oncogene, Src family tyrosine kinase): autoinflammatory disease, systemic, with vasculitis (OMIM:620376, 1/1)
- MBTPS2 (membrane bound transcription factor peptidase, site 2): Ichthyosis follicularis-alopecia-photophobia syndrome (ORPHA:2273, occasional)
- MVK (mevalonate kinase): Hyperimmunoglobulinemia D with periodic fever (ORPHA:343, frequent)
- MYD88 (MYD88 innate immune signal transduction adaptor): Waldenström macroglobulinemia (ORPHA:33226, occasional)
- NLRC4 (NLR family CARD domain containing 4): periodic fever-infantile enterocolitis-autoinflammatory syndrome (OMIM:616050, 1/1); familial cold autoinflammatory syndrome 4 (OMIM:616115)
- NLRP12 (NLR family pyrin domain containing 12): familial cold autoinflammatory syndrome 2 (OMIM:611762, 15/17)
- NLRP3 (NLR family pyrin domain containing 3): autosomal dominant nonsyndromic deafness 34 (OMIM:617772); Muckle-Wells syndrome (OMIM:191900, 1/1); Muckle-Wells syndrome (ORPHA:575, frequent); 3 more
- PLD4 (phospholipase D family member 4): Systemic Lupus Erythematosus 18 (OMIM:621369, 1/1)
- RAC2 (Rac family small GTPase 2): immunodeficiency 73c with defective neutrophil chemotaxis and hypogammaglobulinemia (OMIM:618987, 1/2)
- RUNX1 (RUNX family transcription factor 1): Aggressive systemic mastocytosis (ORPHA:98850, occasional)
- SDHB (succinate dehydrogenase complex iron sulfur subunit B): gastrointestinal stromal tumor (OMIM:606764)
- SDHC (succinate dehydrogenase complex subunit C): gastrointestinal stromal tumor (OMIM:606764)
- SERPING1 (serpin family G member 1): Hereditary angioedema type 1 (ORPHA:100050, very frequent)
- SF3B4 (splicing factor 3b subunit 4): Nager acrofacial dysostosis (OMIM:154400)
- SPINK5 (serine peptidase inhibitor Kazal type 5): Netherton syndrome (OMIM:256500, 10/44); Netherton syndrome (ORPHA:634, occasional)
- SRSF2 (serine and arginine rich splicing factor 2): Aggressive systemic mastocytosis (ORPHA:98850, occasional); Systemic mastocytosis with associated hematologic neoplasm (ORPHA:98849, occasional)
- TET2 (tet methylcytosine dioxygenase 2): Aggressive systemic mastocytosis (ORPHA:98850, occasional); Systemic mastocytosis with associated hematologic neoplasm (ORPHA:98849, occasional)
- WAS (WASP actin nucleation promoting factor): Wiskott-Aldrich syndrome (ORPHA:906, occasional)
- XPNPEP2 (X-prolyl aminopeptidase 2): Renin-angiotensin-aldosterone system-blocker-induced angioedema (ORPHA:100057)

Further genes annotated to more specific terms (12):
- CARMIL2 (capping protein regulator and myosin 1 linker 2)
- IL12A (interleukin 12A)
- IL12RB1 (interleukin 12 receptor subunit beta 1)
- IRF5 (interferon regulatory factor 5)
- MMEL1 (membrane metalloendopeptidase like 1)
- PLCG2 (phospholipase C gamma 2)
- POU2AF1 (POU class 2 homeobox associating factor 1)
- SLC27A4 (solute carrier family 27 member 4)
- SPIB (Spi-B transcription factor)
- SUPT16H (SPT16 homolog, facilitates chromatin remodeling subunit)
- TNFSF15 (TNF superfamily member 15)
- TNPO3 (transportin 3)
